Compound: GABAPENTIN ENACARBIL
Species: Homo sapiens
Database: Probes & Drugs

Targets (27):
- CACNG1 (calcium voltage-gated channel auxiliary subunit gamma 1): modulator; drug target
- CACNA1I (calcium voltage-gated channel subunit alpha1 I): modulator; drug target
- CACNG4 (calcium voltage-gated channel auxiliary subunit gamma 4): modulator; drug target
- CACNA2D2 (calcium voltage-gated channel auxiliary subunit alpha2delta 2): modulator; drug target
- CACNB2 (calcium voltage-gated channel auxiliary subunit beta 2): modulator; drug target
- CACNA1H (calcium voltage-gated channel subunit alpha1 H): modulator; drug target
- CACNA1G (calcium voltage-gated channel subunit alpha1 G): modulator; drug target
- CACNG7 (calcium voltage-gated channel auxiliary subunit gamma 7): modulator; drug target
- CACNG8 (calcium voltage-gated channel auxiliary subunit gamma 8): modulator; drug target
- CACNA1C (calcium voltage-gated channel subunit alpha1 C): modulator; drug target
- SLC5A6 (solute carrier family 5 member 6): modulator
- CACNA2D3 (calcium voltage-gated channel auxiliary subunit alpha2delta 3): modulator; drug target
- CACNA1S (calcium voltage-gated channel subunit alpha1 S): modulator; drug target
- CACNG5 (calcium voltage-gated channel auxiliary subunit gamma 5): modulator; drug target
- CACNA1D (calcium voltage-gated channel subunit alpha1 D): modulator; drug target
- CACNA2D4 (calcium voltage-gated channel auxiliary subunit alpha2delta 4): modulator; drug target
- CACNG2 (calcium voltage-gated channel auxiliary subunit gamma 2): modulator; drug target
- CACNG3 (calcium voltage-gated channel auxiliary subunit gamma 3): modulator; drug target
- CACNA1E (calcium voltage-gated channel subunit alpha1 E): modulator; drug target
- CACNG6 (calcium voltage-gated channel auxiliary subunit gamma 6): modulator; drug target
- CACNB4 (calcium voltage-gated channel auxiliary subunit beta 4): modulator; drug target
- CACNA1A (calcium voltage-gated channel subunit alpha1 A): modulator; drug target
- CACNA2D1 (calcium voltage-gated channel auxiliary subunit alpha2delta 1): modulator; drug target
- CACNB3 (calcium voltage-gated channel auxiliary subunit beta 3): modulator; drug target
- CACNA1F (calcium voltage-gated channel subunit alpha1 F): modulator; drug target
- CACNB1 (calcium voltage-gated channel auxiliary subunit beta 1): modulator; drug target
- CACNA1B (calcium voltage-gated channel subunit alpha1 B): modulator; drug target
